Organism: Homo sapiens
Source: Gene Ontology annotations
Aspect: biological process
Evidence codes: ISS sequence or structural similarity

Genes annotated directly (1):
- ZCWPW1 (zinc finger CW-type and PWWP domain containing 1): involved in, ISS (occurs in spermatocyte; happens during meiotic prophase I)

Further genes annotated to more specific terms (66):
ACTB, ACTL6A, ACTR2, ARID2, ATM, BRD8, CLCF1, CREBBP, DMAP1, EP400, EPC1, EPC2, ERCC6, FANCB, FUS, HDGFL2, HELQ, HMCES, IL4, ING3, KAT5, KHDC3L, KMT5B, KMT5C, MAD2L2,
MBTD1, MEAF6, MLH1, MORF4L1, MORF4L2, MRGBP, MRNIP, MSH2, NBN, OOEP, PARP1, PAXIP1, PELI1, PIAS4, PMS2, PRDM9, PRMT1, RAD51AP1, REDIC1, RIF1, RNF126, RNF8, RUVBL1, RUVBL2, SHLD1,
SHLD2, SHLD3, SKP2, TFRC, TGFB1, TIMELESS, TNFSF13, TNFSF4, TP53BP1, TRRAP, UCHL3, VPS72, WAS, WDR48, WRAP53, YEATS4

GO term: positive regulation of DNA recombination
Any process that activates or increases the frequency, rate or extent of DNA recombination.
Identifier: GO:0045911
Synonyms: up regulation of DNA recombination; up-regulation of DNA recombination; upregulation of DNA recombination
Parent terms: is a regulation of DNA recombination; is a positive regulation of DNA metabolic process
Regulates: positively regulates DNA recombination
Child terms with annotated genes: positive regulation of reciprocal meiotic recombination (3); positive regulation of isotype switching (19); positive regulation of double-strand break repair via homologous recombination (45)
